Organism: Rattus norvegicus
Source: Gene Ontology annotations
Aspect: molecular function
Evidence codes: IBA biological aspect of ancestor; IDA direct assay; IEA electronic annotation; IMP mutant phenotype; ISO sequence orthology

Genes annotated directly (3):
- Gcgr: enables, IMP PMID:15687107; IDA PMID:17010343; IDA PMID:8386505; IMP PMID:8552628; 3 more
- Glp1r: enables, IEA; IBA
- Glp2r: enables, IDA PMID:12960094; IBA

GO term: glucagon receptor activity
Combining with glucagon and transmitting the signal across the membrane by activating an associated G-protein; promotes the exchange of GDP for GTP on the alpha subunit of a heterotrimeric G-protein complex.
Identifier: GO:0004967
Parent terms: is a G protein-coupled peptide receptor activity
